GO term: positive regulation by virus of viral protein levels in host cell
Species: Macaca mulatta
Database: Gene Ontology annotations
Description: Any process where the infecting virus increases the levels of viral proteins in a cell.
Identifier: GO:0046726
Synonyms: positive regulation of viral protein levels; up regulation of viral protein levels in host cell; up-regulation of viral protein levels in host cell; upregulation of viral protein levels in host cell
Parent terms: is a regulation by virus of viral protein levels in host cell; is a positive regulation of viral process
Aspect: biological process
Evidence codes: IEA electronic annotation

Genes annotated directly: involved in, IEA (4):
DDB1 HACD3 STAU1 TBC1D20
